strabismus
Homo sapiens, DISEASES (Jensen lab), knowledge channel; confidence from 1 to 5

A hyperopia that is characterized by eyes that do not properly align with each other when looking at an object.

Identifier: DOID:540
Synonyms: Comitant Strabismus; Convergent Comitant Strabismus; Noncomitant Strabismus; Phoria; phorias; squint
Parent terms: is a ocular motility disease; is a hyperopia
Child terms with annotated genes: Duane retraction syndrome (3)

Genes annotated directly (2):
- CHN1 (chimerin 1): confidence 5, MedlinePlus
- MAFB (MAF bZIP transcription factor B): confidence 5, MedlinePlus

Further genes annotated to more specific terms (1):
FOXL2
